Organism: Homo sapiens
Source: Enrichr library Rummagene signatures
Set type: gene sets mined from supplementary tables of open-access papers
Resource: https://rummagene.com/

Labelled up (17):
HBD TCP1 PAFAH1B3 RPL31 RPLP0 YWHAG TUBB YWHAZ HBB RPLP0P6 CETN2 CCT5 RPS3A DYNLL1 MYH9 TUBB4B CCT7

Gene set: PMC8375304-Table 5.XLSX-Reactome up-regulated-Unnamed 10
Study: PMC8375304
